# Tumor epithelial cell, Undefined, Esophageal Squamous Cell Carcinoma

Organism: Homo sapiens
Source: CellMarker 2.0
Tissue: Undefined
Condition: Esophageal Squamous Cell Carcinoma

Marker genes (3):
- MDK (midkine): experiment (PMID 34697289)
- EPCAM (epithelial cell adhesion molecule): experiment (PMID 34697289)
- SOX4 (SRY-box transcription factor 4): experiment (PMID 34697289)

Papers: Dissecting the single-cell transcriptome network in patients with esophageal squamous cell carcinoma receiving operative paclitaxel plus platinum chemotherapy. Oncogenesis 2021 (PMID 34697289)
